paraquat resistant WBPhenotype:0000461
Caenorhabditis elegans, WormEnrichr library Phenotypes WormBase 2018

Set type: genes associated with a phenotype

Genes (101):
gldi-9 F21D5.5 Y71H2AM.1 tsr-2 R10H10.7 Y55H10A.2 prx-11 trx-2 nduf-2.2 pxmp-4 nuo-4 phb-1 dld-1 C42C1.3 rps-5 ent-1 egl-18 Y53G8AR.8 tufm-1 inx-8 prx-5 acs-5 prx-13 cyp-33E2 daf-2
grl-19 age-1 qars-1 ubc-6 ttr-5 elt-6 inx-9 Y69A2AR.19 wdr-5.1 hcf-1 ndub-6 cacn-1 adsl-1 aka-1 glct-6 nduf-9 W03G1.5 C47E12.2 aass-1 ant-1.1 mrps-33 daf-11 Y71H2AM.20 rpl-34 K12H4.5
Y82E9BR.22 ndua-5 F56D5.5 Y45F10D.7 acdh-13 ral-1 Y57G11C.1147 nduc-2 Y53G8AL.3 epc-1 nuo-3 cox-6C asm-3 spe-26 ints-6 akt-1 pat-4 asps-1 F21D5.6 Y39A3CL.4 Y82E9BR.14 eif-2Bdelta ogdh-1 acy-3 T28D6.4
F21D5.4 skpo-3 tes-1 yars-2 ndus-8 mrpl-12 mars-1 F42A6.1 cyc-2.1 rps-23 phb-2 T28A8.6 F13B6.1 sel-12 K07H8.8 cox-6B sgk-1 mrps-9 spl-1 aat-8 akt-2 cox-6A mfsd-8.3 mrpl-1 T05A1.5
mrpl-46
